Organism: Homo sapiens
Source: Harmonizome dataset CCLE Cell Line Gene Mutation Profiles
Set type: cell line
Association: gene-cell line associations by mutation of gene in cell line
Measurement: gene mutation by hybrid capture sequencing

Genes (121):
NCAM1, TLN1, SLC6A8, ITPR2, ROBO2, PTPN22, ADAM17, MYO3A, TG, MGA, MAST2, ACKR3, NPR2, CAMK2A, KLK7, MAP3K14, ARHGEF10, HGF, PRKG1, MLLT6, CDC73, PDCD11, CDX2, MAML3, EPHA5,
MAP3K10, PRKDC, ASTN1, SEMA5B, MAPKBP1, MAP3K1, FGFR3, NIN, COQ8A, ILK, SSU72, PIK3CG, EPHB2, FGFR2, MAML2, STK25, FGFR4, FLI1, PIK3CA, TPO, LGR5, NSD2, KMT2C, CDK18, TEC,
MAP4K4, CREB3L2, RECQL4, AMER1, MNX1, TRIM33, MSH3, TRPM8, SCYL3, GRIA3, CLTCL1, JAG1, EPHA6, CHD9, OBSCN, MED13L, CCND3, NPR1, MAPKAPK3, CXCL12, RBL1, PAX3, FER, LNX2, TTBK1,
WNK4, FN1, MAP3K7, STK31, DST, MYLK2, RGL2, HNF1A, LRRC2, NEK3, ADAM28, PIK3C2G, NR1H2, RAD50, TPR, EXT2, TRPS1, ABL2, MYLK, PXK, ALPK2, CDC7, FCGR2B, HSP90AB1, DAPK1,
BRSK2, KAT6B, CDKL2, DVL1, PDGFRA, ZBTB16, PMS2, ETV1, ADGRG4, RPTOR, MYBL2, VEGFC, AKAP12, HIPK2, PICALM, NRK, TTN, TP53, DLC1, GNAS, HIP1

Set: SEM
